holoprosencephaly 9
Mus musculus, Alliance of Genome Resources disease annotations

A holoprosencephaly that has material basis in heterozygous mutation in the GLI2 gene on chromosome 2q14.

Identifier: DOID:0110873
Synonyms: HOLOPROSENCEPHALY WITH MICROPHTHALMIA AND FIRST BRANCHIAL ARCH ANOMALIES; HPE9; Pituitary Anomalies with Holoprosencephaly-Like Features
Parent terms: is a autosomal dominant disease; is a polydactyly; is a holoprosencephaly; is a hypopituitarism
Evidence codes: IEA electronic annotation

Associated genes (1):
- Gli2 (GLI-Kruppel family member GLI2): implicated via orthology, IEA based on GLI2 (Hsa)
